# adenine/guanine mispair binding

Organism: Sus scrofa
Source: Gene Ontology annotations
Aspect: molecular function
Evidence codes: IBA biological aspect of ancestor

Binding to a double-stranded DNA region containing an A/G mispair.

Genes annotated directly (1):
- MUTYH (mutY DNA glycosylase): enables, IBA

Identifier: GO:0035485
Synonyms: A/G mispair binding; guanine-adenine mispair binding
Parent terms: is a mismatched DNA binding
